# PMC3631769-srep01689-s2.xls-S03 NBS Vs HER2 Spl-Gene ERBB2

Organism: Homo sapiens
Source: Enrichr library Rummagene kinases
Set type: gene sets mined from supplementary tables of open-access papers
Resource: https://rummagene.com/

Genes (355):
ABI2, ACACA, ACCS, ACOX3, ACTR5, ADGRA2, ADGRL1, AFAP1L2, AGPAT3, AGTPBP1, AHI1, ALDH1A1, ALG13, ALPK1, ANK3, ANKMY1, ANXA9, AP3B1, APC, ARHGAP17, ASAP1, ATG2A, ATP10A, ATP11B, ATP7A,
AUH, AUP1, AXL, BABAM2, BICC1, BLTP1, BMP1, BOD1L1, BRAT1, CA4, CAMK2D, CAPN11, CAPN13, CAPRIN2, CARMIL1, CCDC107, CCDC178, CCDC88C, CCHCR1, CCNL2, CCNT2, CDC42BPB, CDK13, CDK8, CEACAM19,
CELF2, CEMIP2, CEP104, CEP164, CEP78, CHD8, CHEK2, CHERP, CHST7, CLASP2, CLIP3, CNN2, CNOT2, COL9A3, COMMD1, COP1, COQ8B, CRLF3, CRTC2, CTTN, CTTNBP2NL, CYB5R4, CYP2R1, DCAF5, DDI2,
DEF6, DENND5A, DENND6A, DENND6B, DGKD, DGUOK, DHX9, DICER1, DIMT1, DLG5, DNAJC4, DOCK10, DOCK11, DOCK9, DPAGT1, DROSHA, DUS1L, EDEM3, EFCAB7, EGFR, EIF4A1, ELMO2, ELOC, ENO1, ENPP2,
EPB41L1, EPB41L4B, EPS8L1, ERMARD, F2RL3, FAHD2A, FAHD2B, FBXW7, FCHO2, FGD4, FIP1L1, FMN1, FMNL2, FOCAD, FOXJ2, FOXP1, FRA10AC1, FRYL, FUT8, FYN, GAK, GLE1, GLYCTK, GNAI1, GPATCH8,
HCFC2, HDHD2, HEPH, HEXD, HMGN1, HPS5, HTT, HYKK, IFRD2, IFT54, IGF2BP2, IKBKB, INPP4B, INTS2, INTS3, IRAK4, ITGA9, ITGB6, ITPR1, ITSN2, JAG1, KATNIP, KCNQ5, KLHL22, KRI1,
KYNU, LARP1, LCORL, LDLRAP1, LEF1, LGR4, LIMK2, LNX1, LPP, LRRC1, LRRC28, LTN1, LY6K, LYRM9, MACROD1, MACROD2, MADD, MAGI1, MALT1, MAMDC2, MAP2K2, MAP4, MAP4K3, MAPK8, MARK2,
MAT2A, MBD5, MBOAT1, MCM5, MDN1, MEF2C, MEF2D, MELK, METTL22, MGRN1, MICALL2, MKRN1, MKRN4P, MLKL, MLLT10, MLXIP, MPDZ, MPND, MRPL24, MTF1, MTHFSD, MYCBP2, MYO18A, MYO9A, NBAS,
NCOA6, NCOA7, NCOR2, NF2, NFIB, NFXL1, NMRK1, NOTCH3, NPHP3, NR4A1, NRP2, NT5C2, NVL, OCRL, PACRGL, PARD3, PARM1, PARP3, PATJ, PCGF5, PCP2, PDE1A, PDIA3, PDPR, PEX1,
PGBD1, PGBD2, PGK1, PHACTR2, PHF12, PHF14, PHLDB2, PIEZO1, PIKFYVE, PIP5K1B, PKP4, PLXNA1, PPIP5K2, PPL, PPP1R12A, PRKDC, PSIP1, PSMD12, PTOV1, PTPN13, PTPRE, PTPRF, PTPRG, PUS7, R3HDM4,
RABGGTA, RAPGEF6, RBM17, RBM41, RC3H2, REEP4, REV3L, RGL1, RGS19, RNF14, RNF216, RPL21, RPS24, RPS4X, RSAD1, RSRC2, RTTN, SCUBE2, SDCCAG8, SEMA3B, SF3A3, SFI1, SFPQ, SGIP1, SH3BP2,
SIRAL2, SLC35F2, SLC38A12, SLC4A3, SLC9A1, SMG9, SMYD1, SNX29, SNX29P2, SORBS2, SORL1, SP110, SPATA6, SPOPL, SPOUT1, SPTAN1, STAC, STK10, STXBP3, SUSD4, SYNE1, SYNE2, SYTL2, SZT2, TAF1A,
TAF2, TANC2, TANK, TBC1D22A, TCEAL7, TCF12, TCP1, TEP1, TFAP2A, THOC2, TLK1, TMEM117, TMEM131, TMEM39B, TNFSF12, TNFSF12-TNFSF13, TPD52L1, TRAF5, TRAPPC10, TRIM24, TRMT1L, TRRAP, TSC1, TTC21B, TYK2,
UBE2E2, UBE4B, UBR4, UHRF2, UNC119, UPF3B, USP14, USP25, USP48, UTRN, VPS13A, VPS13C, VPS36, WDR5, WDR7, WRAP73, YAP1, YBX3, ZBTB34, ZBTB41, ZC3H7A, ZFYVE26, ZMYM6, ZMYND19, ZNF267,
ZNF609, ZNF836, ZNF841, ZP3, ZW10

Study: PMC3631769
